Organism: Homo sapiens
Source: ChEA3 tissue library, urinary
Content: genes co-expressed with the factor in samples of this tissue

Co-expressed genes (300):
RUNX1T1, EPB41L2, CELF2, ZEB1, RPL24P8, GLT8D2, TOX, MSRB3, ASAP1, SH3KBP1, SENP1, MFAP5, PIP4K2A, SGCD, CAMK4, TMEM131L, ARHGAP21, NANOGP5, AC104978.1, TRAJ30, OR7E7P, DPYSL3, CPED1, RP11-309L24.6, RP11-522B15.1,
LSM1P1, PPP3CB, ARCN1, ITGBL1, PDCL, BAG2, RPL36AP33, RBBP8P1, TENT4B, GLP2R, GRAP2, CNOT4, SEC61A2, ABI3BP, FBXO30, MLLT10, SH3D19, MESTP1, MAP1B, MAPRE2, CAB39P1, PRPS1P2, IGSF10, DOCK10, CDK15,
GREM2, ST6GALNAC5, FKBP1AP2, RHEBL1, BRCC3P1, ZEB2, NIBAN1, DMD, LPXN, RP11-162A23.5, KANSL2, RP11-136F16.2, APOD, PIGCP1, CHRAC1, CAP2, ZBTB14, NCBP1, C8orf88, EPHA3, SHOC2, KIFBP, PDLIM3, TCP11L1, TRDMT1,
SORBS1, RAB8B, SYNPO2, CALD1, CHRDL2, MUC5B, ST8SIA3, PIAS1, MARCHF3, SOX5, RP11-467I20.4, CTRL, CCKAR, CNRIP1, CBLL1, EBF1, RP11-647P12.2, RP11-712B9.6, PRDM6, EXT1, MBNL1, FICD, PPP1R12A, ABRAXAS2, VIM,
CHRM2, TPM3, RPL23AP22, ZNF143, MAS1L, SLC17A9, AP3M1, RALGAPA1P1, MTMR2, RP11-484D2.3, GAS7, GTF2A1, ASF1A, SIRT1, RP11-52B19.1, MYOM1, GOLGA5P1, SPARCL1, NMNAT2, RECK, RP11-29H23.6, BNC2, CCDC141, SEC24A, POU2F2,
CLEC9A, NRBF2, CCDC80, TICAM2, FIP1L1, KDELR3, PHB1P2, NPM1P45, SGCE, CEP170, NPM1P9, ZFHX4, PAPSS2, KMT2A, TM4SF4, TLE4, GAPDHP47, ECD, RHOA, TAF2, ORC5, FSTL1, KPNA3, SP4, CDON,
LHFPL6, RAB9B, RTL3, GLI2, ANTXR1, WDR44, CEP85L, EED, PMP22, ZNF106, KIF2A, EVI2B, CLMP, AC003080.4, SNRPFP1, RAPGEF6, HYCC1, ONECUT1, PWWP2A, RP1-89D4.1, BRAP, BRD7P4, RNF216, ZC3H7A, MAP4K4,
GXYLT2, KCTD7, STXBP1, AFF2, MUSK, RP11-43D4.2, STAMBPL1, PTGDR, CNTRL, CHST11, NR3C1, C18orf54, BNIP3P3, ARHGAP20, LYAR, ZBTB6, PIK3CG, ZNF281, RPS20P20, DPYSL2, CSTF3, UBAP2L, NPAT, CSGALNACT2, MAMDC2,
KCNQ5, EMSY, WAPL, BMP2K, AC004381.6, DNAJC2, MYBL1, NHSL2, VEZF1, FYN, RAB30, AC090286.2, TPM1, CALU, DDX50, MTRNR2L6, PID1, RPL38P4, MYOCD, RP11-358D17.1, AC016739.2, MAMLD1, CEP120, RBM27, PSMA3,
PALS2, RP11-91P24.3, CKS2, TUBAP4, PIM2, CTD-2086L14.1, PYHIN1, ATG5, TEX10, CHN1, AC013461.1, TLK2, SF3A3P2, TAB2, RP11-589M4.4, CNTLN, SCML4, RMI1, DCLK1, RBPJ, SLC18A2, WAC, RP4-673D20.5, JMJD1C, CAP2P1,
LCP2, RASSF3, RP11-405P11.1, IGF1, R3HDM1, APBB1IP, CD40LG, TPM4, GPR15, MCUB, DIAPH2, MAPKAP1, SMNDC1, RP11-58O3.1, EVI2A, NPM1P37, FGF19, RP11-51F16.8, RP11-464I4.1, CTSK, CSNK2A2, BANF1P1, TUBA1B, ETV1, KCNMA1,
MED1, CNOT9, PDS5B, PARVA, MTMR9, SRP72, C5orf58, TRMO, NECTIN3, EIF5A2, CYP2C19, RFLNB, CCDC3, RAD51, STX2, HSPA8, CTC-487M23.8, PHF3, ADCYAP1, ZNF407, RARS2, KATNAL1, APC, CDC73, RBM24

Transcription factor: PBX3 (PBX homeobox 3)
